Organism: Xenopus laevis
Source: Alliance of Genome Resources disease annotations
Evidence codes: IEA electronic annotation

Associated genes (1):
- fam161a.L (FAM161A, centrosomal protein L homeolog): implicated via orthology, IEA based on FAM161A (Hsa)

Disease: retinitis pigmentosa 28
A retinitis pigmentosa that has material basis in mutation in the FAM161A gene on chromosome 2p15.
Identifier: DOID:0110365
Synonyms: FAM161A-related condition; FAM161A-RELATED DISORDERS; retinitis pigmentosa type 28; RP28
Parent terms: is a autosomal recessive disease; is a retinitis pigmentosa
